Organism: Homo sapiens
Source: Harmonizome dataset HMDB Metabolites of Enzymes
Set type: metabolite
Association: protein-metabolite associations by manual literature curation
Measurement: association by literature curation

Genes (34):
APOA5, DGAT2, PLB1, DGAT1, LIPA, LIPF, APOB, APOC3, LIPE, PNLIPRP2, CEL, CES1, APOE, APOA1, MOGAT2, MGLL, CPT1B, CETP, LIPC, MOGAT3, PNPLA3, CPT1A, CPT2, LIPG, LPL,
CD36, PNPLA4, P4HB, SLC27A1, MOGAT1, PNLIP, APOA4, PNLIPRP1, MTTP

Gene list: TG(14:1(9Z)/22:4(7Z,10Z,13Z,16Z)/18:4(6Z,9Z,12Z,15Z))
Link: http://www.hmdb.ca/metabolites/HMDB48224
